# vitamin transporter activity

Organism: Homo sapiens
Source: Harmonizome dataset GO Molecular Function Annotations 2015
Set type: molecular function

Enables the directed movement of vitamins into, out of or within a cell, or between cells. A vitamin is one of a number of unrelated organic substances that occur in many foods in small amounts and that are necessary in trace amounts for the normal metabolic functioning of the body. (Gene Ontology, GO_0051183)

Genes (20):
- SLC2A1 (solute carrier family 2 member 1)
- SLC19A3 (solute carrier family 19 member 3)
- SLC19A2 (solute carrier family 19 member 2)
- SLC5A6 (solute carrier family 5 member 6)
- FOLR1 (folate receptor alpha)
- SLC23A1 (solute carrier family 23 member 1)
- RBP4 (retinol binding protein 4)
- TSPAN1 (tetraspanin 1)
- FOLR2 (folate receptor beta)
- SLC25A32 (solute carrier family 25 member 32)
- SLC23A2 (solute carrier family 23 member 2)
- STRA6 (signaling receptor and transporter of retinol STRA6)
- SLC52A2 (solute carrier family 52 member 2)
- SLC2A2 (solute carrier family 2 member 2)
- PDPN (podoplanin)
- SLC19A1 (solute carrier family 19 member 1)
- SLC52A3 (solute carrier family 52 member 3)
- SLC52A1 (solute carrier family 52 member 1)
- SLC46A1 (solute carrier family 46 member 1)
- GC (GC vitamin D binding protein)

Link: http://amigo.geneontology.org/amigo/term/GO:0051183
